Organism: Homo sapiens
Source: Enrichr library GO Biological Process 2026
Set type: genes annotated to a Gene Ontology biological process
Resource: http://www.geneontology.org/

Genes (382):
WNT10B, RORC, LBP, LGMN, SRC, ADAM9, WNT7B, CYP11B2, GRM5, MMP3, LRRK2, GJA1, IL36G, RAP1A, CDC73, KCNQ1, NLRP3, ATP2B4, PDE4B, P2RX3, IGFBP5, KCNE1, SLC26A6, MYOG, DPEP1,
TIMELESS, CIB2, CASP1, CDK2, HCN1, UBR2, MAPK8, CD274, PTK2B, GNAS, SFRP1, PDK3, PDK2, RUVBL2, CXCL6, AMBP, KCNK4, NTRK1, LRP1, SSTR1, HMGB1, PSEN1, GPR37L1, TNIP1, DMTN,
ABCB4, IL6, MAPT, WNT9B, DHX36, IL18, GBP2, WNT3A, ZFP36, CRHBP, EGFR, IL18R1, P2RY1, IL37, PEX14, MMP9, DAB2IP, LYN, NLRP7, PRMT1, IL18RAP, PTK7, P2RY11, ZFP36L1, AHR,
BRINP2, ABL2, CACNB1, CTR9, PTPRK, ANKRD1, LILRB1, FZD4, AKAP6, KLHL22, FFAR2, FES, RAPGEF1, EPHA4, APP, IL38, TNF, CAV1, GPLD1, CTSG, SNW1, TLR4, CRTC1, PDE3A, LILRB2,
SESN3, TIRAP, AQP1, TRAF6, PF4V1, TNIP2, NFKBIL1, VIM, PF4, RHOA, SAMTOR, CRTC2, WNT5A, SLC26A3, FOXO1, PKD2, CACNA1A, AKAP9, BCL10, CXCL10, TNFRSF1B, B2M, PRKD1, CD86, RORB,
CXCL9, MIMS2, PXN, OR51E2, STAP1, ADRB2, POU4F1, ESR2, CAMKK2, PDGFRA, PPBP, P2RX7, DEFB131A, AGER, PEX5, SLC5A5, CXCL8, MAPK14, LY96, PDCD1LG2, GUCY1B1, ADCY10, PDE4D, ESR1, CCDC62,
UBR1, RET, RIPK2, CX3CR1, SLC38A2, IGF1R, CRYGD, HMGB2, SNX6, WNT11, PID1, CYP11A1, ROCK2, TRPV1, CACNA2D1, NRIP1, BPI, MYOD1, ATP1A3, GSK3B, GBP3, EGR1, ADCY6, XBP1, NOD2,
GPBAR1, IRF5, PRKCD, RELA, CXCL5, TNFSF4, DRD1, RYR3, TREM2, WNT6, RAPGEF2, GNG2, NUGGC, ERCC6L2, HTRA2, IL10, CERS1, SHMT1, LTK, GRIN1, PDGFB, CXCL13, FOS, PEX12, GIT1,
DDX11, MTR, SOX9, CARD16, SESN2, LDOC1, UCP1, ICAM1, CASP4, RAMP3, LCOR, MMP8, TBX1, HCN2, WNT8B, IL36A, AFG3L2, WNT9A, SLIT2, STRA8, MEIOSIN, TWF2, CD180, IRGM, EP300,
NDUFA13, NR1D1, PRDX3, TLR6, IL1A, HCN4, AGAP3, GNB1, CCL2, H2AZ1, ABCC1, RPS3, RRAGD, DRD5, PDK4, SBNO2, PEX13, GFI1, HSP90B1, FOLR1, FFAR3, VCP, ACOD1, CREB1, CD200,
PTPN22, P2RY2, FCGR2B, FPR2, CACTIN, CCL28, CD14, BRINP1, PAF1, RORA, LARS1, NCOA3, CCR5, GRIN2A, CDON, ZC3H12A, GPR37, NR1H3, TYROBP, FZD7, NR1H4, MAT2A, AQP8, BRINP3, TICAM1,
SSTR2, MTOR, AANAT, TSHR, SYK, MYD88, FZD10, PDCD4, TP53, RARA, KCNC2, ZNF35, TLR2, SLC8A1, NFKBIB, OGG1, ATM, ZNF16, PTK6, UPF1, RPTOR, IL36B, IL36RN, CFTR, GSTP1,
PRDX5, IL1B, INSIG1, IGF1, SELENOS, WNT2, IRS1, SERPINE1, PPM1E, POU4F2, DEFB124, WNT5B, CD36, ACTB, AKAP7, CYP11B1, CASTOR2, TPM1, PYCARD, PABPN1, EPHA3, WT1, NR4A3, PEX10, SSH1,
STAMBPL1, MEF2C, P2RX4, P2RY6, TICAM2, PLAA, P2RY4, ITGA4, CASTOR1, CCL27, TRIM41, PEX2, INPP5K, PDXP, PDE2A, TNIP3, TAF1, AXL, ROMO1, TESC, ARHGEF2, FER, NOD1, SESN1, FYN,
CHMP5, VCAM1, CASP7, WNT3, CDK5, PRNP, TET1, KAT5, TGM2, MT3, DGKQ, FCAR, NGFR, IP6K2, ZNF703, RAPGEF3, CRTC3, HCN3, GPER1, P2RY12, LPL, NFKB1, TNFAIP3, ZFAND1, AQP9,
MAPK9, CD80, SHPK, PAX2, DAPK1, RAP1B, CD68

Gene list: Cellular Response to Oxygen-Containing Compound (GO:1901701)
